# inner CP in midcingulate cortex

Organism: Homo sapiens
Source: Harmonizome dataset Allen Brain Atlas Prenatal Human Brain Tissue Gene Expression Profiles
Set type: tissue
Association: gene-tissue associations by differential expression of gene across tissues
Measurement: gene expression by microarray

High expression (585):
RHOB ICA1L ARFGAP1 DLG3 OTOA MAN2A1 ADAMTSL3 HDAC9 KLHL15 NANOGNB AGFG1 HIGD2B TMEM63B DNM3 PIK3CG RPA4 TM6SF1 MOGAT3 POU2AF2 OSTN PRM3 RPS6KA3 LIM2 GUCY2C CCDC83
SPRR2D SPRR2C PIK3C2B PRKCG LOC100286946 GADL1 GDF6 SLC19A4P PDE12 OBSCN-AS1 PAK2 NDFIP2 ABTB1 KRTAP4-5 NLRP2 FCAMR GRHL2 ZDHHC2 SOWAHC KRTAP5-4 LMOD2 HCN4 ATP1A4 LINC00334 MUC21
PPIAL4G ZNF365 OR10V1 F11 TMPRSS4 PRKAR2B HEATR1 HR NBPF7P OR10J3 LYPLA2 A1BG ETV5 LOC100132249 EPOP LIN54 ARRB2 FURIN GRP RS1 PAPPA2 OR1C1 SPRR2A LGALS8 NR4A3
SSTR2 G6PC1 ZNF558 SPANXN2 GGA2 LOC402644 TRIM51 NEURL1B LARP6 C8orf34 TEX13B EEIG2 FABP3 PTPRK NPHS1 CYP4B1 KIR2DL4 AQP8 IL12RB2 PRR27 VPS37A AXIN1 SPRR2E AACS RNF41
GSDMB LOC643997 TMEM102 ZNF175 OR8S1 BCAT2 ADCY1 TARM1 ZNF749 MTCP1 PROM1 TRARG1 ZNF573 YY2 ANAPC2 SEH1L FLJ21408 ZPBP HRH2 SSTR5 TGFBR1 TAS2R14 ATP1A1 DAPK3 LOC440434
CFAP97D1 TMEM62 MAGEC3 ZNF747 LINC03122 CYLC2 OR6N1 UIMC1 WNT5B SLC29A2 SCO2 HIPK3 MAPK12 CFAP57 SLC24A2 LTN1 SPATA19 ZNF200 USP9Y TBX6 GTPBP6 SCUBE1 TBCCD1 CHPF2 PCDH11X
LINC00158 MUSK NAGPA L3MBTL3 SLC27A3 KLHL28 MASP1 RCOR2 SLC8A3 TRIM51G ADAT1 ELK1 LYSMD2 STXBP5 SAC3D1 FERRY3 NEO1 GAN EXOSC6 SRGAP2C HLF MS4A13 COPG1 FAM47A SULF1
PTDSS1 LRRC63 SMCO2 OR8B2 RND1 ANLN RTL4 ARPC4 ACTN3 TMC2 SCD5 ZSWIM3 CD47 THOP1 KCNQ5 DNASE1 METRNL GNE EFCAB13 URB1 LOC100130815 MAN1B1 ZFP2 HPS6 C8orf82
PITX1 FNDC1 ZFP28 NTMT2 ADAM11 RRAD TBX21 TRIM48 RNF19A LAYN TNR TRIB1 TRIM46 EFR3B ARSJ PFKFB4 KRT34 FCRL1 ARHGAP20 NANOS2 GPR35 CEP85 YPEL5 KHK TXK
PDZD7 OXSM PSMB5 TTL CERS4 CLRN3 USP9X HS3ST2 LOC729409 KLF7 SNX15 CCL25 KRTAP5-2 PRKACB EDC4 SVOP HSD17B7 GPR156 LPL LOC51145 INHBA LGSN ZFP69 CFAP97 SLCO1B1
DCAF10 GLMP PCYOX1 NAAA KRT33A AREL1 MRS2 CD8A CNIH3 FAM81A FAM170A HOXB7 RGL1 CAP1 ZNF607 ADAM7 REEP1 AICDA MATCAP2 WASHC5 SSBP3 COG5 KCTD2 SLC25A45 TSNARE1
OSBPL6 PTK2B RAPGEFL1 IDUA TBC1D14 CTRB1 IL25 TAS2R39 OR8U1 HMGCS2 RAPGEF1 FSCN3 ZAR1L PPIA MUC5AC ST7 TUBA1C OR4C11 CRY2 PGAM5 GUCY1A2 PRR23A ZNF621 FDCSP KRT38
PPEF1 ULBP2 LGALS8-AS1 FAR2P1 HSD11B1 OR10A5 C6orf58 IDI2 PPP2R3C ENDOG MYLIP OTOR DUSP23 CLEC10A MIOS MIA3 TAF7 LOC100130171 XKR7 OR51F1 ARL10 BORCS8-MEF2B APAF1 JMJD1C-AS1 FGG
PPP3CC OR6C74 KPNA6 STARD7-AS1 AGPAT4 RAMP3 ITPR1 OPCML PLPPR4 PRRT2 C11orf71 KRTAP26-1 PIKFYVE PRPS2 GPR75 ZNF446 OR4D9 CPLANE1 UBXN11 FLRT2 RASL10A F2RL3 KRTAP5-7 LOC727983 NFKBIE
TRAF1 ABCG1 ACTN2 INO80 NSUN4 NAP1L4 STUB1 GALR3 PCSK6 ATP1A3 LHFPL2 RAP2B ADCY7 TBC1D10B KRT8P41 MOGS KCNT2 ENO3 OR10H4 GEMIN7 ZNF513 MRPS27 SNX29 TNNI3K SGTA
ZNF225 RALYL CACNA1C BCLAF3 FHL2 CACNB3 CIP2A SAG NFE2L3P2 SH3GL2 GJB7 LOC100131471 CCND3 AKR1C4 HTRA2 HMGCR BBS7 CDKL5 METTL9 EMD MED21 ST6GALNAC4 OR2M3 TPRX1 FBXO4
LOC650157 ZBTB39 SLC26A8 KLHL8 EFNA5 LANCL1 SRPRB MAST1 OR10W1 ZNF497 ARMH1 AGO4 SLC26A4 MON1A BHLHA15 SLC38A9 GJA3 SLC39A3 RTL6 KIAA0408 PNPLA3 KALRN SLC1A6 ATF5 USP31
CLDND2 GRB2 BBC3 CCNL2 CDC42SE1 PFKFB1 CDK5R1 YPLR6490 ERCC4 C1QTNF9B LOC440084 MGC34800 BIVM FKBPL LMO7 CSRP2 CORO7 SNAPC2 LINC01002 TNKS2 TPSD1 LOC644852 C1orf220 SELP TLE4
IL27RA INHBE RCE1 DHX37 OR5M3 CEACAM1 FNDC11 PEX5L INKA1 OR5C1 SNX16 MAS1L BMPR2 NCR3 WDR90 EFNA3 GAL3ST3 FER1L5 GGT7 POTEE TUFT1 LRRIQ3 GTPBP10 BTBD18 ORM2
CLDN6 PPFIA2 CPVL USP32P1 GATA4 NEIL1 NKAIN2 LORICRIN SLC7A9 KLK7 FAM124A KRTAP3-3 BEST2 LCE1B AMPD2 GABRA4 PATL2 AXIN2 ILDR1 VN1R5 ELL2 MAJIN LINC01191 CYB5R5 KIFC3
TSC1 JMJD7-PLA2G4B PGC TMEM200A KCNK16 SUN1 MPG LRRC49 EVI5L LCE6A PDZK1IP1 TUBGCP5 SLC5A1 ANKRD18DP ZCCHC7 TAT DYNC1I1 CNBD2 CFHR1 SLC19A2 ARHGEF3 DUSP28 TUBB4A KLHDC1 MAP7
MUCL1 NWD2 FAM13A-AS1 SANBR SKIDA1 CRYM KCTD9 WDR6 LINC02908 OR2Y1 TPD52 ASB15 CCNQP1 LOC729739 JADE3 SOFU1 RUNDC3B MRM1 ARRDC1 ART5 MYCBPAP KBTBD11 SSMEM1 KRT25 FZD9
SLC52A1 LOC126170 SYDE2 SLIRP-OT1 SESTD1 NR2C2AP CUL3 EFCAB6 DCLK1 ABCC12 PIP4P1 SLC35F2 ELMOD1 PNPLA7 GAREM1 SEC31A BAIAP2-DT ALDH8A1 GRXCR1 TKTL2 HACL1 TTC9B PHF7 LZTR1 NMT2
MYL4 LRRC4C NUDT18 HLA-DOB CYB5D1 DCTPP1 SH2D7 NTF3 GTF2H4 MIPEP

Low expression (494):
PPCDC, ZNF396, G3BP1, ANP32BP1, TCEANC2, CNN2, UFSP2, TBL1X, KIAA0319L, HAVCR2, PTAFR, SEM1, ISCU, SPTLC2, LOC100132831, CDC26, TULP3, SQOR, LIPT2, ANXA6, CLEC2B, ERCC6L2, SEC61G, DNALI1, VAV1,
RNF121, PWWP3B, ZNF608, MIS18BP1, CSF1R, S100A2, LINC00472, C1QB, CHCHD7, TJAP1, SIPA1, RHBDF2, APBB1IP, CNST, FAHD2A, ANP32B, GGTLC1, NDUFA1, HLA-DMB, LAPTM4B, DDX6, P2RX4, LURAP1L, HSPE1P7, CLGN,
ANKRD13A, TPGS2, OARD1, LILRB4, EVI2A, LY96, CFAP298, TYMSOS, PAIP2, SYK, SYTL4, H3-5, H3-3B, FOS, SERF2, ANG, VAMP3, GIMAP2, ADGRA2, CST3, NSRP1, C1QTNF3, ROR1, CD74, MYOM1,
ADGRG1, PCCB, CBX5, ZFP36, IFT70B, PARVA, PDIA3P1, LMO2, HLA-DRA, MYOF, CCND1, SLC31A1, NDUFB4, NAALADL1, LOC341378, ITGB2, WNT5A, HYPK, PDIA5, SLC39A7, SPP1, PMS2, DNAJC3, PTTG1IP, CNTLN,
PDGFRB, CMTM7, CRYBG1, ECE2, GALT, SAMSN1, SIPA1L2, ZNF664, MAPKAPK3, RWDD4, APOL2, ASL, HSD17B6, SNX2, TNS3, FES, OAS1, UNC119B, HSP90B1, LOC100272217, FOXF2, SEPTIN2, CD68, SLC25A37, TCEA3,
ELF1, PPP1R14A, PDIA3, TVP23C, CA7, ATP5PO, EYA1, ICAM3, CEP131, APOC2, HLA-B, NUPR1, TIGD4, AGFG2, NPL, CCDC88B, CST5, TFPI, LOC100288860, KDELR2, IL6ST, RBPMS, SNTB1, PSMA3-AS1, DRC10,
GCNT2, OR2A9P, HLA-C, DNMT3A, ATP4B, STX18, S100A11, MPDZ, CD53, COPZ2, BAG3, URI1, TLL2, OPA3, DHRSX, PRRC2C, PLEKHG1, ARHGAP28, PDK4, HMGN5, OSBPL9, TMBIM6, RHBDL3, ETS1, TBL1Y,
NAA16, CCNJL, LOC100131294, FOXO1, NCF1, HRH1, PYGL, RAB13, COQ7, PLAAT3, CCDC152, TMEM45A, SLC7A8, TCN2, COBLL1, ADGRF5P2, OXNAD1, PGM5-AS1, VIPR2, RNASEL, CXCL12, HMGB3P6, POLR3B, APOO, ZEB1,
BLOC1S5, MYT1, NDUFS6, COX20, HCK, PPIC, PCDH18, SRP14, COL3A1, BTG1, SUCO, CEP112, SSBP1, ATP6V1G1, SIX4, CDPF1, GLIS3, CLEC18B, ZNF516, SAP18, HLA-G, CHD2, HSPA2, SWI5, PARP9,
PHAX, SP1, ITGAX, LOC643438, FUT7, BMPR1B, DTWD2, VASN, LAMP2, SMIM7, TMEM164, WWC2-AS2, MOB1A, MT1M, PXDC1, PIK3R3, CELF2, SLC16A3, TMEM79, IRF2, SPMIP10, HLA-J, KDSR, LACTB2, MAGOH,
NACC2, IFI44L, PLEK, NAGS, DDX60L, MERTK, IL16, TMEM176B, BST2, EFHD2, OLFML3, GASK1B, TTC23, OR2T6, RAB7B, MTUS1, PPP1R36, CAPN3, CLEC4A, LIMA1, CIROZ, TAPT1-AS1, SPANXD, ARHGEF40, C1orf162,
PHLPP1, EEF1E1, SLC12A7, LOC100129455, RFC1, TRIM38, TCF3, ATP11A, ACSS1, HTR3C, WEE1, SCIN, OR2A20P, C14orf132, MRPS9, SERINC4, RSPH3, PATJ, PFKFB3, SLC25A18, PDGFRL, ZDHHC1, FNBP1, C3, DENND2B,
PRDM16, VGLL4, SUGT1, MCL1, CDH15, AKAP8, PDK3, LAPTM5, ANP32E, RGS1, DOCK1, C2, DENND5A, TTYH2, RAB5A, MTHFS, WWTR1, IFITM1, NDNF, CUL4B, ADGRF2P, NPHS2, CFDP1, SEC16B, GPR34,
ISG15, TMEM167A, ZNF830, AP3M2, COL5A1, MAP3K1, ZSCAN12P1, WARS2, SNCAIP, IL33, GOLPH3, NUDT9P1, SMC5, SPTY2D1, ARHGAP42, HSBP1, DNAJC24, PAPLN, SAP30, TMEM218, COPB2, LOC100268168, TCF12, KCNJ10, LTBR,
WASF2, TRPS1, FGF1, HLA-DPB1, RILPL1, MOCS1, OTUD1, PTGDR2, SLC2A5, IL6R, HSD17B4, ROBO3, NDUFAF8, RWDD1, SPIDR, CRIPTO, SELENOK, ACAD11, MDN1, KIRREL3-AS3, SKA2, HK3, ST13P18, DCUN1D4, GPX8,
NID1, DNAH9, MLC1, TK1, COXFA4L2, CMKLR1, COL18A1, SAMD9, PARD3B, CASP7, SV2C, H3C15, TP53TG1, RNASE4, TRIP6, TCEAL9, SELPLG, FREM1, KRT10, SLC24A4, ELF4, SHC1, AGPAT3, RNF20, CARD6,
HNRNPA3, FIRRM, LSM6, OR7E36P, DRC9, CILP, AIF1, MYO1F, GIMAP4, SENP8, DCLRE1B, ZNF584, LOC729305, C3AR1, HLA-E, TLCD1, MEIS1, SCAF11, GNGT2, KAT7, GM2A, CCDC80, ICAM1, LAMB2, TIMP1,
SCML1, ITGB5, CXCL16, CCDC25, SLFN11, SUSD3, PLEKHG4, TLL1, GPSM2, PRR18, ADAP2, KCNA2, LRBA, SEPTIN7, OR7E156P, RGS10, ZBTB11-AS1, PBDC1, SERPINF1, UBXN4, ACBD6, GALK1, FTHL17, SLC15A3, CYTH4,
FAM185A, TWSG1, BTN2A2, GPN2, SNX12, BEND5, ACY3, ATP6AP1L, PTN, KRR1, DHRS4, NINJ1, CMC4, ENTREP1, P2RY12, TMEM123, NDUFC1, RGN, OR2T12, LRRC46, RIPK1, HIP1, ACOT11, NPC2, TGFB1I1,
IGSF6, BAZ2B, CASP3, LMO1, TYW1B, CCL3, VSIG4, NLRP3, RDH16, LOC644006, TLR4, ACTMAP, EMILIN2, FTSJ3, LXN, CD9, MAP3K20, SELENOT, RNF144B
